# Hypoplastic right heart syndrome

Organism: Homo sapiens
Source: Enrichr library Rare Diseases GeneRIF ARCHS4 Predictions
Set type: genes associated with a disease
Resource: https://www.ncbi.nlm.nih.gov/gene/about-generif

Genes (200):
PRSS35, USP13, DOK4, SNTA1, NRAP, CAND2, MB, B4GALNT3, SMYD1, PDE4DIP, LRRN4, PTP4A3, SGCG, ENTREP1, HRC, LRRC10, CAP2, PRSS42P, LRRC2, SORBS2, LRRC14B, FILIP1, HSPB3, CHRM2, KCNIP2,
CACNA1C, SRL, XPO4, SLC27A6, PKP2, S100A1, GOT1, CORO6, FHOD3, SCN5A, TBX20, CRIP2, PALLD, RHOQ, PLCL1, SH3RF2, CMYA5, ITGA7, OGDH, FABP3, MYL3, MYOCD, XIRP1, MYL4, LAMA2,
BMP10, FITM1, CLIC5, PRKAA2, ITGB1BP2, MYOM2, MEF2A, CNN1, SYNPO2L, DES, NPY6RP, PRSS45P, PLPP7, SORBS1, LDB3, INPP5A, POPDC1, KIF13A, PALM2AKAP2, TBX5, PDLIM5, ADCY5, SLC25A4, NPPB, CKMT2,
COL4A5, SBK2, CTNNA3, TPM1, GATA6, ABLIM1, ADCY6, MYH6, AC013461.1, KLHL31, TTN, OBSCN, DCHS1, CPT1B, ASB2, TCAP, SYNPO, HCN4, MYL9, MYH7B, NKX2-5, DPY19L2P1, MYH7, SH3BGR, KIF26B,
TSPAN9, TNNC1, FHL2, PERM1, ALPK2, GPD1L, CGNL1, LAMB2, MYL7, C14orf180, MYOM3, SYNM, NEBL, RP11-415I12.2, TXLNB, SLC41A1, HSPB6, TRIM55, GATA4, HHATL, TNNI3K, HSPB7, RBPMS2, TECRL, ACTN2,
NEXN, EXOC6B, MYLK3, HSPB8, MYZAP, RRAD, SLC4A3, TRIM63, TNNI3, MFN2, MYPN, NPPA, MYBPC3, SLC8A1, TRIM54, OBSL1, CSRP3, TMOD1, STYXL2, RBM24, SIPA1L2, TRDN, RYR2, MAP4, ATP2A2,
PGAM2, ALPK3, CCDC141, PGM5, PLN, CORIN, PFKM, LMOD2, DMD, UNC45B, NMRK2, ADPRHL1, FBXO40, TOM1L2, PPP1R12B, PLEKHA7, TNNT2, MTUS2, POPDC2, JPH2, CSDC2, PPP1R3A, PAM, MYOM1, KIF1C,
NFE2L1, HAND2, MYOZ2, SVIL, SPHKAP, PDE3A, SPEG, ACO2, GJA3, MRAS, LIMS2, PXDNL, MMP15, COX6A2, MLIP, ANKRD1, SMPX, APOBEC2, WNK2, PRSS44P, MYO18B, TNNI1, SMAD6, TACC2, CASQ2
